Organism: Mus musculus
Source: Mouse Genome Informatics, Mammalian Phenotype annotations of single-gene genotypes

Genes whose perturbation gives this phenotype (1):
- Tbx3 (T-box 3): Tbx3<tm1Pa>/Tbx3<tm1Pa> PMID:12668638

Phenotype: absent metacarpal bones
missing all of the five bones of the forepaws/hands that articulate proximally with the carpal bones and distally with the phalanges
Identifier: MP:0003074
Parent terms: is a abnormal metacarpal bone morphology
